nucleus (part 2 of 2)
Homo sapiens, Harmonizome dataset LOCATE Curated Protein Localization Annotations

A membrane-bounded organelle of eukaryotic cells in which chromosomes are housed and replicated. In most cells, the nucleus contains all of the cell's chromosomes except the organellar chromosomes, and is the site of RNA synthesis and processing. In some species, or in specialized cell types, RNA metabolism or DNA replication may be absent. (Gene Ontology, GO_0005634)

Link: http://locate.imb.uq.edu.au/searchpages/HumanGO:0005634.shtml
Set type: cellular component
Association: protein-cellular component associations from low-throughput or high-throughput protein localization assays
Measurement: association by data aggregation

Genes, continued:
NFYC, NGDN, NGRN, NHLH1, NHLH2, NHP2, NHS, NIBAN2, NICN1, NIP7, NIPBL, NKRF, NKX2-1, NKX2-2, NKX2-3, NKX2-8, NKX3-1, NKX3-2, NKX6-1, NKX6-2, NKX6-3, NLK, NLRP1, NME1, NME1-NME2,
NME2, NME8, NMNAT1, NOB1, NOL10, NOL12, NOL3, NOL4, NOL6, NOL7, NOL8, NONO, NOP10, NOP14, NOP2, NOP53, NOP56, NOP58, NOP9, NOS3, NOSIP, NOTCH1, NOTCH2, NOTCH4, NOVA1,
NOX1, NPAS2, NPAS3, NPAS4, NPAT, NPEPPS, NPIPA1, NPM1, NPM2, NPRL2, NQO1, NR1D2, NR1H3, NR1I2, NR1I3, NR2C1, NR2C2, NR2C2AP, NR2E3, NR2F1, NR2F6, NR3C1, NR4A1, NR4A2, NR4A3,
NR5A2, NR6A1, NRAP, NRBP1, NREP, NRF1, NRIP1, NRL, NRM, NSA2, NSD1, NSD2, NSFL1C, NSG1, NSL1, NSMCE1, NSMCE3, NSUN2, NT5C3A, NTAN1, NTHL1, NTMT1, NUBP1, NUCKS1, NUCLEOLIN,
NUDC, NUDCD2, NUDT1, NUDT11, NUDT12, NUDT21, NUDT6, NUF2, NUFIP1, NUMA1, NUP107, NUP153, NUP155, NUP160, NUP210, NUP214, NUP37, NUP42, NUP43, NUP50, NUP54, NUP58, NUP62, NUP88, NUP93,
NUP98, NUPR1, NUSAP1, NUTF2, NUTM1, NVL, NXF1, NXF2, NXF3, NXN, OAS1, OAS2, OASL, OBI1, OCM2, ODC1, OGFOD2, OGG1, OGT, OIT3, OLIG1, OLIG2, ONECUT1, ONECUT2, OPTN,
ORC1, ORC2, ORC3, ORC4, ORC5, ORC6, OSBPL1A, OSBPL3, OSBPL6, OSR1, OSR2, OSTF1, OTOG, OTP, OTUD7A, OTX1, OTX2, OVOL1, OXA1L, OXR1, OXSR1, P2RY11, P3H4, PA2G4, PABIR2,
PABPC3, PABPN1, PAICS, PAK1IP1, PAK2, PAK6, PALLD, PALS2, PAM, PAPOLA, PAPOLB, PAPOLG, PAPPA2, PAPSS1, PAPSS2, PARD6A, PARG, PARK7, PARN, PARP1, PARP2, PARP4, PARP6, PARP8, PARVA,
PASD1, PATZ1, PAWR, PAX1, PAX2, PAX3, PAX5, PAX6, PAX7, PAX8, PAX9, PAXBP1, PAXIP1, PBK, PBRM1, PBX1, PBX3, PBX4, PCBD1, PCBD2, PCBP1, PCBP2, PCGF2, PCIF1, PCLAF,
PCNA, PCNX4, PDC, PDCD11, PDCD2, PDCD5, PDCD6, PDCD7, PDE4DIP, PDE5A, PDE6G, PDGFB, PDGFRA, PDLIM2, PDLIM5, PDS5A, PDS5B, PDX1, PDZD2, PDZD4, PDZRN4, PEA15, PEBP4, PEDS1-UBE2V1, PEG10,
PELO, PELP1, PEMT, PENK, PER1, PER2, PER3, PES1, PFDN5, PFKFB1, PGK1, PHACTR3, PHB1, PHC1, PHC2, PHF1, PHF12, PHF19, PHF2, PHF20, PHF3, PHF5A, PHF6, PHF7, PHF8,
PHLPP1, PHOX2A, PHOX2B, PHPT1, PHTF1, PIAS1, PIAS2, PIAS4, PICK1, PIK3C2G, PIK3CG, PIK3R5, PIN1, PIN4, PINX1, PIP4K2B, PIP5K1A, PISD, PITPNM3, PITX1, PITX2, PITX3, PKD1, PKIA, PKIB,
PKN1, PKN3, PKNOX1, PKNOX2, PKP1, PKP2, PKP3, PKP4, PLA2G5, PLA2G7, PLAG1, PLAGL2, PLCB1, PLCB2, PLCB3, PLCD4, PLCG1, PLD1, PLD2, PLEC, PLEKHA1, PLEKHA2, PLEKHO1, PLK1, PLK2,
PLK4, PLPBP, PLPP7, PLRG1, PLXNB3, PMF1, PMF1-BGLAP, PML, PMM2, PMS1, PMS2, PMS2P2, PNKP, PNMA1, PNMA2, PNMA3, PNMA8A, PNN, PNO1, PNRC1, POGZ, POLA1, POLB, POLD2, POLD3,
POLD4, POLDIP2, POLDIP3, POLE, POLE2, POLE3, POLE4, POLH, POLI, POLK, POLL, POLM, POLN, POLQ, POLR1A, POLR1B, POLR1C, POLR1D, POLR1F, POLR1H, POLR2A, POLR2B, POLR2C, POLR2E, POLR2F,
POLR2G, POLR2H, POLR2J, POLR2J2, POLR2K, POLR2L, POLR2M, POLR3D, POLR3E, POLR3F, POLR3H, POLR3K, POM121, POMC, POP1, POP4, POP5, POP7, POU2F1, POU2F3, POU3F1, POU3F2, POU3F3, POU3F4, POU6F1,
POU6F2, PPAN, PPARA, PPARD, PPARG, PPARGC1A, PPAT, PPFIA1, PPHLN1, PPIB, PPIE, PPIH, PPIL1, PPIL2, PPL, PPM1A, PPM1D, PPM1G, PPM1J, PPP1CC, PPP1R10, PPP1R13B, PPP1R16B, PPP1R7, PPP1R8,
PPP1R9B, PPP2CB, PPP2R1B, PPP2R2C, PPP2R3A, PPP2R3B, PPP2R3C, PPP2R5C, PPP2R5D, PPP3CA, PPP3CB, PPP4C, PPP4R2, PPP4R3A, PPP5C, PPP6C, PQBP1, PRAC1, PRAM1, PRC1, PRCC, PRDM10, PRDM11, PRDM15, PRDM16,
PRDM2, PRDM4, PRDM5, PRDM8, PRDM9, PRDX1, PRDX4, PREB, PREP, PREX2, PRICKLE1, PRICKLE3, PRIM1, PRIM2, PRKAA2, PRKACA, PRKCA, PRKCB, PRKCD, PRKCG, PRKCI, PRKCQ, PRKCZ, PRKD1, PRKDC,
PRKG1, PRKN, PRKRIP1, PRKX, PRKY, PRLR, PRM1, PRMT1, PRMT2, PRMT3, PRMT6, PRNP, PROP1, PRP4K, PRPF18, PRPF19, PRPF3, PRPF4, PRPF40A, PRPF6, PRPF8, PRPH, PRR13, PRRC2A, PRRX1,
PRSS23, PRSS8, PSEN1, PSIP1, PSMA1, PSMA2, PSMA3, PSMA4, PSMA5, PSMA6, PSMA7, PSMA8, PSMB3, PSMB5, PSMB6, PSMB7, PSMB8, PSMB9, PSMC1, PSMC3IP, PSMC4, PSMC5, PSMD10, PSMD14, PSMD7,
PSMD9, PSME1, PSME2, PSME3, PSME3IP1, PSME4, PSMG2, PSPC1, PTBP1, PTBP3, PTEN, PTF1A, PTGES2, PTGES3, PTGIS, PTGS2, PTHLH, PTK2, PTK6, PTMS, PTP4A1, PTP4A2, PTP4A3, PTPA, PTPN14,
PTPN18, PTPN2, PTPN22, PTPRE, PTS, PTTG1IP, PUM2, PUM3, PURA, PURB, PURG, PUS1, PUS7L, PWP1, PWP2, PYCR1, PYGB, PYGO1, PYGO2, PYHIN1, QARS, QDPR, QSOX2, R3HDM2, RAB10,
RAB11B, RAB14, RAB17, RAB18, RAB24, RAB39B, RAB3IP, RAB43, RAB4A, RAB5B, RAB8A, RACGAP1, RACK1, RAD1, RAD17, RAD18, RAD21, RAD23A, RAD23B, RAD50, RAD51, RAD51B, RAD51C, RAD51D, RAD52,
RAD54B, RAD54L, RAD54L2, RAD9A, RAD9B, RADIL, RAE1, RAF1, RAG1, RAI1, RALGAPA1, RALGPS2, RAN, RANBP1, RANBP2, RANBP3, RANBP6, RANBP9, RANGAP1, RANGRF, RAP1A, RAP1B, RAPGEF3, RAPGEF5, RARA,
RARB, RARG, RASGRF2, RASGRP3, RASL10A, RASSF1, RAVER1, RAVER2, RAX, RAX2, RB1, RB1CC1, RBAK, RBAK-RBAKDN, RBBP4, RBBP5, RBBP6, RBBP7, RBBP8, RBCK1, RBFOX2, RBL1, RBL2, RBM10, RBM11,
RBM12, RBM14, RBM14-RBM4, RBM17, RBM19, RBM22, RBM23, RBM27, RBM28, RBM34, RBM39, RBM4, RBM48, RBMS1, RBMS2, RBMS3, RBMX, RBMXL2, RBMY1A1, RBMY1B, RBMY1D, RBMY1E, RBMY1F, RBMY1GP, RBPJ,
RBPJL, RBX1, RCAN1, RCHY1, RCL1, RCOR1, RCOR3, RDH14, RDM1, REC8, RECQL, RECQL4, RECQL5, REL, RELB, RENBP, RERE, RERG, REST, REV1, REV3L, REXO1, REXO2, REXO4, RFC1,
RFC2, RFC5, RFX1, RFX2, RFX3, RFX4, RFX5, RFX7, RFXANK, RFXAP, RGCC, RGN, RGS10, RGS12, RGS14, RGS16, RGS3, RGS4, RGS6, RGS7, RGS8, RHOA, RHOG, RHOXF2, RICTOR,
RIF1, RIOX2, RIT2, RLF, RLIM, RMDN3, RNASEH1, RNASEH2A, RNF11, RNF111, RNF112, RNF113A, RNF114, RNF13, RNF14, RNF141, RNF144A, RNF2, RNF20, RNF208, RNF216, RNF24, RNF25, RNF34, RNF38,
RNF4, RNF40, RNF6, RNF7, RNF8, RNMT, RNPC3, RNPS1, RO60, ROGDI, RORB, RORC, RP1, RP9, RPA1, RPA2, RPAIN, RPF1, RPF2, RPL10A, RPL10L, RPL12, RPL22, RPL31, RPL36,
RPL4, RPL7, RPL8, RPLP0, RPP14, RPP21, RPP25, RPP40, RPRD1A, RPS19BP1, RPS24, RPS27, RPS3, RPS3A, RPS6KA1, RPS6KA2, RPS6KA3, RPS6KA4, RPS6KA5, RPS6KB1, RPS6KB2, RPS6KC1, RRAGA, RRAGC, RRAGD,
RREB1, RRM2, RRM2B, RRN3, RRP1, RRP12, RRP1B, RRP7A, RRP8, RRP9, RRS1, RSF1, RSL1D1, RSL24D1, RSPH1, RSPH6A, RTCA, RTEL1, RTRAF, RUNX1, RUNX1T1, RUNX2, RUNX3, RUSC1, RUVBL1,
RUVBL2, RWDD3, RXRA, RXRB, RXRG, RYR1, S100A1, S100A10, S100A13, S100A2, S100A6, S100A7, S100B, S100PBP, SACM1L, SACS, SAFB, SAFB2, SALL1, SALL2, SALL3, SALL4, SAMD12, SAMHD1, SAMSN1,
SAP130, SAP18, SART1, SART3, SASH1, SAT1, SATB1, SAV1, SBDS, SBF1, SC5D, SCAF11, SCAF4, SCAND1, SCAND2P, SCAND3, SCAP, SCAPER, SCD, SCGN, SCMH1, SCML1, SCML2, SCNM1, SCRT1,
SDAD1, SDCBP, SEBOX, SEC13, SEC14L2, SEC23IP, SECISBP2, SEM1, SENP1, SENP2, SENP3, SENP7, SEPTIN10, SEPTIN4, SEPTIN5, SEPTIN7, SEPTIN8, SERBP1, SERF2, SERPINA3, SERPINA5, SERPINB10, SERPINB8, SERTAD1, SERTAD2,
SET, SETBP1, SETD2, SETD7, SETSIP, SF1, SF3A1, SF3A2, SF3A3, SF3B1, SF3B2, SF3B3, SF3B5, SFMBT1, SFPQ, SFSWAP, SGCB, SGK1, SGK3, SGMS1, SGTA, SH3BGRL3, SH3KBP1, SHFL, SHOX,
SHOX2, SHPRH, SIM1, SIM2, SIN3A, SINHCAF, SIPA1, SIRT1, SIRT2, SIRT6, SIVA1, SIX1, SIX2, SIX3, SIX4, SIX5, SIX6, SKI, SKIC2, SKOR1, SKP1, SKP2, SLA, SLBP, SLC13A3,
SLC1A3, SLC25A4, SLC25A47, SLC29A2, SLC2A4RG, SLC30A9, SLFN11, SLFN13, SLIRP, SLTM, SLU7, SLX9P1, SMAD1, SMAD2, SMAD3, SMAD4, SMAD5, SMAD6, SMAD7, SMAD9, SMARCA1, SMARCA2, SMARCA4, SMARCA5, SMARCAL1,
SMARCB1, SMARCC1, SMARCC2, SMARCD1, SMARCD2, SMARCD3, SMARCE1, SMC1A, SMC1B, SMC3, SMC4, SMC5, SMC6, SMG1, SMG6, SMG9, SMN1, SMN2, SMOX, SMPX, SMU1, SMURF1, SMURF2, SMYD2, SNAI1,
SNAI2, SNAP25, SNAP29, SNAPC1, SNAPC2, SNAPC3, SNAPC5, SNCB, SND1, SNRK, SNRNP200, SNRNP25, SNRNP40, SNRNP70, SNRPB, SNRPB2, SNRPC, SNRPD1, SNRPD2, SNRPD3, SNRPF, SNRPN, SNTG1, SNU13, SNUPN,
SNURF, SNW1, SNX29P1, SNX6, SOAT1, SOCS7, SOD1, SOHLH2, SON, SORBS2, SORBS3, SOX1, SOX10, SOX11, SOX12, SOX13, SOX14, SOX15, SOX17, SOX2, SOX21, SOX3, SOX30, SOX4, SOX5,
SOX6, SOX7, SOX8, SOX9, SP1, SP110, SP140, SP140L, SP3, SP4, SP5, SP6, SP7, SP8, SPAG16, SPANXC, SPANXD, SPAST, SPATA7, SPATC1L, SPATS2L, SPC24, SPCS2, SPCS2P4, SPDYA,
SPEN, SPHAR, SPI1, SPIN2A, SPIN2B, SPMAP2, SPMIP6, SPN, SPOP, SPOUT1, SPRY3, SPTBN1, SPTBN4, SPZ1, SRC, SRCAP, SRD5A1, SREBF1, SREBF2, SREK1, SREK1IP1, SRF, SRP19, SRP68, SRPK1,
SRPK2, SRPK3, SRPRA, SRRM1, SRRM2, SRSF1, SRSF10, SRSF11, SRSF12, SRSF4, SRSF5, SRSF6, SRSF7, SRSF8, SRSF9, SRY, SS18, SS18L1, SSBP2, SSBP3, SSBP4, SSH3, SSR4, SSRP1, SSX1,
SSX2, SSX2IP, SSX3, SSX5, SSX9P, ST18, STAG1, STAG2, STAM, STAMBP, STAMBPL1, STAP2, STARD13, STAT1, STAT2, STAT3, STAT4, STAT5A, STAT5B, STAT6, STAU1, STAU2, STC1, STEAP3, STK11,
STK17A, STK17B, STK24, STK26, STK32B, STK35, STK39, STK4, STMN1, STRADA, STRADB, STRBP, STRN3, STXBP1, SUB1, SUDS3, SUFU, SUGP1, SUGT1, SULF1, SUMO1, SUMO2, SUMO3, SUMO4, SUN1,
SUPT16H, SUPT3H, SUPT4H1, SUPT5H, SURF6, SUV39H1, SUV39H2, SUZ12, SVIL, SWAP70, SYCP1, SYCP2, SYCP3, SYF2, SYMPK, SYNCRIP, SYNE1, SYNE2, SYNPO2, TACC1, TACC3, TADA1, TADA2A, TADA2B, TADA3,
TAF1, TAF10, TAF11, TAF12, TAF13, TAF15, TAF1B, TAF1C, TAF2, TAF4, TAF5, TAF5L, TAF6, TAF6L, TAF7, TAF8, TAF9, TAL1, TAL2, TARBP2, TARDBP, TAS1R2, TASP1, TATDN2, TAX1BP1,
TAX1BP3, TBC1D1, TBC1D2B, TBL1XR1, TBL1Y, TBL2, TBL3, TBPL1, TBPL2, TBR1, TBX1, TBX15, TBX2, TBX20, TBX3, TBX5, TBX6, TBXAS1, TBXT, TC2N, TCEA1, TCEA2, TCEA3, TCEAL1, TCEAL5,
TCERG1, TCF12, TCF15, TCF19, TCF20, TCF21, TCF23, TCF3, TCF4, TCF7, TCF7L2, TCFL5, TCL1A, TCL1B, TCOF1, TCP1, TCP10L, TDG, TDP1, TDP2, TDRD7, TEAD1, TEAD3, TEAD4, TEF,
TELO2, TEN1, TENM4, TENT4A, TENT4B, TEP1, TERF1, TERF1P5, TERF2, TERF2IP, TERT, TESK2, TESMIN, TET1, TEX14, TFAM, TFAP2A, TFAP2B, TFAP2C, TFDP2, TFDP3, TFEC, TFIP11, TGFA, TGFB1I1,
TGFBI, TGIF1, TGIF2, TGIF2LX, TGIF2LY, TGM2, TGS1, THAP1, THAP10, THAP11, THAP12, THAP2, THAP5, THAP6, THAP7, THAP9, THOC1, THOC2, THOC3, THOC5, THRA, THRAP3, THRB, THRSP, THYN1,
TIA1, TIAL1, TIAM1, TIGAR, TIGD6, TIMCC, TIMELESS, TINF2, TIPARP, TIPIN, TJP1, TJP2, TLCD4, TLE1, TLE2, TLE3, TLE4, TLE5, TLE6, TLK2, TLX1, TLX2, TMA16, TMEM243, TMEM43,
TMF1, TMPO, TNFAIP3, TNFRSF10C, TNFRSF10D, TNFRSF6B, TNIP2, TNK2, TNKS, TNNI1, TNP2, TNPO3, TNRC6A, TOB1, TOB2, TOE1, TOMM40L, TOP1, TOP2A, TOP2B, TOP3A, TOPBP1, TOPORS, TOR1A, TOR1AIP1,
TOX, TOX3, TOX4, TP53, TP53BP1, TP53BP2, TP53INP1, TP53INP2, TP53RK, TP53TG3, TP73, TPR, TPRKB, TPT1, TPX2, TRA2A, TRADD, TRAF4, TRAK1, TRAPPC8, TRDMT1, TRERF1, TREX1, TREX2, TRIB3,
TRIM10, TRIM21, TRIM24, TRIM25, TRIM27, TRIM31, TRIM32, TRIM33, TRIM35, TRIM36, TRIM38, TRIM40, TRIM41, TRIM42, TRIM46, TRIM48, TRIM50, TRIM55, TRIM56, TRIM6, TRIM62, TRIM68, TRIM69, TRIM7, TRIM73,
TRIM74, TRIM8, TRIOBP, TRIP12, TRIP13, TRIP4, TRIP6, TRIT1, TRMT1, TRMT1L, TRNT1, TRPM3, TRPS1, TRPV3, TSC2, TSC22D1, TSC22D3, TSEN2, TSG101, TSHZ1, TSLIG3A, TSN, TSNAX, TSPY1, TSPY3,
TSPYL1, TSPYL2, TSR1, TTF1, TTF2, TTLL13, TTN, TUB, TUBB2A, TUBD1, TUBG1, TULP1, TULP3, TUT4, TUT7, TWIST1, TXK, TXN, TXNDC2, TXNIP, TXNL4A, TYK2, TYMP, TYMS, U2AF1,
U2AF2, UACA, UBA1, UBA2, UBA3, UBA7, UBASH3A, UBC, UBD, UBE2A, UBE2B, UBE2C, UBE2D1, UBE2D3, UBE2E1, UBE2E3, UBE2G1, UBE2G2, UBE2H, UBE2I, UBE2L3, UBE2N, UBE2U, UBE2V1, UBE2V2,
UBE3A, UBIAD1, UBL3, UBL4A, UBN1, UBOX5, UBP1, UBQLN1, UBQLN2, UBQLN4, UBR5, UBTF, UBXN11, UFD1, UGT2A1, UGT2B4, UGT2B7, UHMK1, UHRF1, UHRF2, UMPS, UNCX, UNG, UNKL, UPF1,
UPF2, UPF3A, UPF3B, URB1, URB2, URI1, USF1, USF2, USO1, USP1, USP11, USP12, USP16, USP18, USP24, USP37, USP39, USP4, USP44, USP48, USP49, USP6, USP7, UTP11, UTP14C,
UTP15, UTP18, UTP3, UTP4, UTP6, UTY, UXT, VAV1, VAV2, VAX1, VBP1, VCP, VCX2, VCX3A, VCY1B, VDR, VEZF1, VGLL4, VHL, VPS37A, VPS72, VRK1, VRK3, VRTN, VSX1,
VSX2, WAC, WAPL, WARS2, WAS, WASF3, WASL, WBP11, WBP4, WDCP, WDHD1, WDR3, WDR33, WDR36, WDR46, WDR55, WDR74, WDR77, WEE1, WHR1, WIZ, WRN, WRNIP1, WSB1, WT1,
WTAP, WWOX, WWTR1, XAB2, XAF1, XAGE1B, XBP1, XIAP, XPC, XPO1, XPO4, XPO5, XPO6, XPO7, XPOT, XRCC1, XRCC3, XRCC4, XRCC5, XRCC6, XRN2, XRRA1, YAF2, YAP1, YBX2,
YBX3, YLPM1, YPEL1, YPEL2, YTHDC1, YWHAE, YWHAH, YWHAQ, YY1, YY1AP1, YY2, ZAP70, ZBED1, ZBED2, ZBED3, ZBED4, ZBTB1, ZBTB10, ZBTB14, ZBTB16, ZBTB17, ZBTB18, ZBTB20, ZBTB21, ZBTB24,
ZBTB25, ZBTB26, ZBTB35, ZBTB38, ZBTB39, ZBTB4, ZBTB40, ZBTB43, ZBTB48, ZBTB49, ZBTB5, ZBTB7A, ZBTB7B, ZBTB9, ZC3H14, ZC3H7A, ZC3H7B, ZC3H8, ZC3HAV1, ZC3HC1, ZCCHC14, ZCCHC17, ZCCHC2, ZCCHC4, ZCCHC7,
ZCRB1, ZCWPW1, ZEB1, ZEB2, ZFAND3, ZFAND5, ZFAT, ZFHX2, ZFHX3, ZFHX4, ZFP14, ZFP3, ZFP30, ZFP36, ZFP36L1, ZFP36L2, ZFP37, ZFP41, ZFP62, ZFP64, ZFP69, ZFP82, ZFP91, ZFPL1, ZFR,
ZFX, ZFY, ZGPAT, ZHX1, ZHX2, ZHX3, ZIC1, ZIC2, ZIC3, ZIC4, ZIC5, ZKSCAN2, ZKSCAN3, ZKSCAN5, ZKSCAN7, ZKSCAN8, ZMAT1, ZMAT2, ZMAT3, ZMAT4, ZMIZ1, ZMIZ2, ZMYM2, ZMYM3, ZMYM4,
ZMYM5, ZMYM6, ZMYND11, ZMYND12, ZMYND8, ZNF106, ZNF112, ZNF12, ZNF121, ZNF124, ZNF132, ZNF134, ZNF136, ZNF138, ZNF14, ZNF140, ZNF141, ZNF142, ZNF146, ZNF148, ZNF155, ZNF157, ZNF16, ZNF160, ZNF165,
ZNF174, ZNF177, ZNF182, ZNF189, ZNF19, ZNF195, ZNF197, ZNF2, ZNF20, ZNF200, ZNF202, ZNF205, ZNF207, ZNF208, ZNF211, ZNF212, ZNF213, ZNF215, ZNF217, ZNF219, ZNF226, ZNF232, ZNF233, ZNF235, ZNF236,
ZNF239, ZNF24, ZNF248, ZNF25, ZNF253, ZNF256, ZNF26, ZNF260, ZNF263, ZNF264, ZNF266, ZNF267, ZNF271P, ZNF273, ZNF274, ZNF276, ZNF277, ZNF280A, ZNF280B, ZNF280D, ZNF282, ZNF285, ZNF300, ZNF311, ZNF317,
ZNF318, ZNF319, ZNF32, ZNF320, ZNF322P1, ZNF329, ZNF334, ZNF335, ZNF337, ZNF33A, ZNF34, ZNF341, ZNF343, ZNF346, ZNF35, ZNF350, ZNF354A, ZNF354B, ZNF358, ZNF362, ZNF366, ZNF367, ZNF37A, ZNF382, ZNF384,
ZNF385D, ZNF394, ZNF395, ZNF396, ZNF398, ZNF407, ZNF41, ZNF410, ZNF414, ZNF419, ZNF423, ZNF426, ZNF43, ZNF432, ZNF44, ZNF445, ZNF451, ZNF468, ZNF471, ZNF473, ZNF479, ZNF483, ZNF484, ZNF491, ZNF496,
ZNF500, ZNF501, ZNF506, ZNF512, ZNF512B, ZNF518B, ZNF519, ZNF521, ZNF524, ZNF526, ZNF527, ZNF528, ZNF532, ZNF536, ZNF543, ZNF547, ZNF549, ZNF550, ZNF552, ZNF554, ZNF557, ZNF558, ZNF559, ZNF560, ZNF561,
ZNF562, ZNF565, ZNF566, ZNF567, ZNF571, ZNF572, ZNF576, ZNF585A, ZNF589, ZNF592, ZNF594, ZNF595, ZNF596, ZNF606, ZNF614, ZNF616, ZNF620, ZNF621, ZNF622, ZNF644, ZNF646, ZNF648, ZNF649, ZNF652, ZNF654,
ZNF660, ZNF662, ZNF664, ZNF668, ZNF669, ZNF680, ZNF682, ZNF684, ZNF688, ZNF697, ZNF70, ZNF702P, ZNF706, ZNF709, ZNF711, ZNF721, ZNF74, ZNF740, ZNF747, ZNF75A, ZNF75D, ZNF763, ZNF764, ZNF768, ZNF77,
ZNF771, ZNF772, ZNF780A, ZNF781, ZNF785, ZNF786, ZNF787, ZNF79, ZNF792, ZNF793, ZNF8, ZNF804B, ZNF81, ZNF816, ZNF818P, ZNF835, ZNF92, ZNF93, ZNFX1, ZNHIT3, ZPR1, ZRANB1, ZRANB2, ZRANB3, ZRSR2,
ZSCAN10, ZSCAN16, ZSCAN2, ZSCAN20, ZSCAN21, ZSCAN22, ZSCAN26, ZSCAN29, ZSCAN32, ZSWIM2, ZSWIM3, ZWINT, ZXDA, ZXDB, ZYX
